regulation of mitochondrial membrane permeability
Macaca mulatta, Gene Ontology annotations

Any process that modulates the frequency, rate or extent of the passage or uptake of molecules by the mitochondrial membrane.

Identifier: GO:0046902
Synonyms: regulation of transport across mitochondrial membrane
Parent terms: is a regulation of membrane permeability
Child terms with annotated genes: positive regulation of mitochondrial membrane permeability (13); negative regulation of mitochondrial membrane permeability (7); regulation of mitochondrial outer membrane permeabilization involved in apoptotic signaling pathway (12); regulation of mitochondrial membrane permeability involved in apoptotic process (9); regulation of mitochondrial membrane permeability involved in programmed necrotic cell death (2)
Aspect: biological process
Evidence codes: IBA biological aspect of ancestor; IEA electronic annotation

Genes annotated directly (4):
- LOC719811 (ADP/ATP translocase 3): involved in, IBA
- SLC25A31 (solute carrier family 25 member 31): involved in, IBA; IEA
- SLC25A4 (solute carrier family 25 member 4): involved in, IEA; IBA
- SLC25A43 (solute carrier family 25 member 43): involved in, IBA

Genes annotated directly: involved in, IEA (5):
- BCL2 (BCL2 apoptosis regulator)
- PPIF (peptidylprolyl isomerase F)
- BAD (BCL2 associated agonist of cell death)
- BCL2L1 (BCL2 like 1)
- SPG7 (SPG7 matrix AAA peptidase subunit, paraplegin)

Further genes annotated to more specific terms (21):
ACAA2, ALKBH7, ATF2, BOK, GNB1L, GSK3B, HIP1R, LOC106994967, LOC114669858, LOC713693, LRRK2, MUL1, NAIF1, NOL3, RHOT1, RHOT2, SLC35F6, STPG1, TMEM102, VDAC2, ZNF205
